positive regulation of glial cell proliferation
Gallus gallus, Gene Ontology annotations

Any process that activates or increases the rate or extent of glial cell proliferation.

Identifier: GO:0060252
Parent terms: is a positive regulation of cell population proliferation; is a positive regulation of gliogenesis; is a regulation of glial cell proliferation
Regulates: positively regulates glial cell proliferation
Aspect: biological process
Evidence codes: IEA electronic annotation

Genes annotated directly (3):
- PLAG1 (PLAG1 zinc finger): involved in, IEA
- PRKCI (protein kinase C iota): involved in, IEA
- PRKCH (protein kinase C eta): involved in, IEA
